microRNA set: integral component of Golgi membrane
Species: Homo sapiens
Database: miEAA, miRPathDB GO Cellular component mature

microRNAs (5):
- hsa-miR-199a-5p
- hsa-miR-1825
- hsa-miR-3663-3p
- hsa-miR-199b-5p
- hsa-miR-3925-3p
